GO term: cellular detoxification of nitrogen compound
Species: Rattus norvegicus
Database: Gene Ontology annotations
Description: Any cellular process that reduces or removes the toxicity of nitrogenous compounds which are dangerous or toxic. This includes the aerobic conversion of toxic compounds to harmless substances.
Identifier: GO:0070458
Synonyms: cellular detoxification of nitrogenous compound
Parent terms: is a detoxification of nitrogen compound; is a cellular detoxification; part of cellular response to stress
Aspect: biological process
Evidence codes: IEA electronic annotation; ISO sequence orthology; ISS sequence or structural similarity

Genes annotated directly (7):
- Gstm1 (glutathione S-transferase mu 1): involved in, ISO
- Gstm2 (glutathione S-transferase mu 2): involved in, ISO
- Gstm5 (glutathione S-transferase, mu 5): involved in, IEA; ISO
- Gstm7 (glutathione S-transferase, mu 7): involved in, IEA
- Mtarc1 (mitochondrial amidoxime reducing component 1): involved in, IEA; ISO
- Mtarc2 (mitochondrial amidoxime reducing component 2): involved in, ISO
- Tst (thiosulfate sulfurtransferase): involved in, ISS (has input hydrogen cyanide); ISO
